Phenotype: abnormal chromatin silencing at centromere central core
Species: Schizosaccharomyces pombe
Database: PomBase single-locus phenotype annotations
Description: A transcription regulation phenotype observed in the vegetative growth phase of the life cycle in which chromatin silencing is abnormal at the centromere central core. Chromatin silencing is the observed effect of processes that repress transcription at the centromere central core, which is normally assembled into CENP-A-containing chromatin.
Identifier: FYPO:0000640
Synonyms: abnormal centromere central core chromatin silencing; abnormal chromatin silencing at centromere central core during vegetative growth; abnormal chromatin silencing at centromeric central core
Parent terms: is a abnormal regulation of transcription during vegetative growth
Child terms with annotated genes: decreased chromatin silencing at centromere central core (28); increased chromatin silencing at centromere central core (5)

Genes whose perturbation gives this phenotype (4):
- mis6 (centromere connector protein mis6): mis6-302 (amino_acid_mutation, Not assayed or wild type, transcript expression level) PMID:10766735
- alp5 (chromatin-remodeling complex subunit Arp4): alp5-1134 (amino_acid_mutation, Not assayed or wild type, microscopy) PMID:15483052
- scm3 (CENP-A histone chaperone Scm3): scm3-106 (amino_acid_mutation, Not assayed or wild type, reporter gene assay) PMID:19217404; scm3-15 (amino_acid_mutation, Not assayed or wild type, reporter gene assay) PMID:19217404; scm3-139 (amino_acid_mutation, Not assayed or wild type, reporter gene assay) PMID:19217404
- teb1 (Myb family telomere binding protein): teb1-1 (amino_acid_mutation, Not assayed or wild type, reporter gene assay) PMID:23314747

Further genes annotated to more specific terms (31):
- pst1 (Clr6 I prime and Rpd3L histone deacetylase complex subunit Pst1)
- dpb4 (DNA polymerase epsilon subunit Dpb4)
- mcm2 (MCM DNA helicase complex subunit Mcm2)
- ies2 (Ino80 complex subunit Ies2)
- pli1 (SUMO E3 ligase Pli1)
- clr6 (class 1 histone deacetylase Clr6)
- hat1 (histone acetyltransferase Hat1)
- iec1 (Ino80 complex subunit Iec1)
- mcl1 (DNA polymerase alpha accessory factor Mcl1)
- arp8 (Ino80 complex subunit Arp8)
- sim3 (CENP-A chaperone, NASP family, Sim3)
- clr2 (SHREC complex subunit Clr2)
- ies6 (Ino80 complex subunit Les6)
- ino80 (chromatin-remodeling ATPase Ino80)
- clr3 (class 2 histone deacetylase Clr3)
- clr1 (SHREC complex intermodule linker subunit Clr1)
- fta2 (CENP-P family protein Fta2)
- dis3 (3'-5' exoribonuclease subunit Dis3)
- pob3 (histone H2A-H2B chaperone, FACT complex subunit Pob3)
- dpb3 (DNA polymerase epsilon Dpb3)
- alp13 (Clr6 histone deacetylase complex, chromodomain subunit Alp13/Eaf3)
- hst4 (histone deacetylase, Sirtuin family, NAD-dependent Hst4)
- fft3 (protein Fft3)
- hrp1 (CENP-A chaperone, CHD family Hrp1)
- pol1 (DNA-directed DNA polymerase alpha catalytic subunit POL1)
- dbp7 (ATP-dependent RNA helicase Dbp7)
- cnp1 (centromere-specific histone H3 CENP-A)
- mis15 (kinetochore protein Mis15)
- cph1 (Clr6 histone deacetylase-associated PHD protein-1 Cph1)
- mal2 (kinetochore protein mal2)
- rnh1 (ribonuclease H Rnh1)
